Organism: Homo sapiens
Source: Enrichr library Rummagene signatures
Set type: gene sets mined from supplementary tables of open-access papers
Resource: https://rummagene.com/

Labelled down (15):
ACKR4 RASSF2 HTR1D CENPK CENPN TYMS NAV3 IGFBP5 RGMB S100A10 SLC20A1 UBE2C LRRC17 DKK1 KCNH1

Gene set: PMC7299312-pgen.1008601.s013.xlsx-Down E2 NUP Endo I Endo IV-Unnamed 5
Study: PMC7299312
